Neoplastic Cell Transformation
Homo sapiens, Rat Genome Database disease ontology annotations

Cell changes manifested by escape from control mechanisms, increased growth potential, alterations in the cell surface, karyotypic abnormalities, morphological and biochemical deviations from the norm, and other attributes conferring the ability to invade, metastasize, and kill.

Identifier: DOID:9007608
Synonyms: ACTFS; Cell Neoplastic Transformations; tumorigenic transformation; tumorigenic transformations
Parent terms: is a Carcinogenesis
Child terms with annotated genes: Blast Crisis (6)
Evidence codes: EXP inferred from experiment; IAGP association of genotype and phenotype; ISO sequence orthology

Genes annotated directly (155):
- AKR1C3 (aldo-keto reductase family 1 member C3): EXP from CTD PMID:19696165
- IL6: EXP from CTD PMID:23593346
- CXCR4: EXP from CTD PMID:23743303
- LIN28B: EXP from CTD PMID:19483683
- VEGFA: EXP from CTD PMID:30090327
- MIR99B: EXP from CTD PMID:22048643
- BRCA1: EXP from CTD PMID:22048643
- NOTCH1: EXP from CTD PMID:22011395
- WFDC21P: EXP from CTD PMID:34953898
- KRAS: EXP from CTD PMID:27510461
- TLX1: EXP from CTD PMID:20972433
- MIR106A: EXP from CTD PMID:20889678
- MIR92B: EXP from CTD PMID:22048643
- ARL6IP5: EXP from CTD PMID:29545876
- GCLC: EXP from CTD PMID:30940545
- PTEN: EXP from CTD PMID:28823542
- CCL18: EXP from CTD PMID:23349697
- NRG1: EXP from CTD PMID:19617202
- MIR374B: EXP from CTD PMID:22048643
- MAPK8 (mitogen-activated protein kinase 8): EXP from CTD PMID:21726611
- FOXA1 (forkhead box A1): EXP from CTD PMID:32717239
- IL7R: EXP from CTD PMID:21892159
- ACTG1: EXP from CTD PMID:25401301
- CDKL2: EXP from CTD PMID:25333262
- MIR638: EXP from CTD PMID:22048643
- EDN1: EXP from CTD PMID:25194819
- MIR25: EXP from CTD PMID:22048643
- KRT5: EXP from CTD PMID:22011395
- ESR2: EXP from CTD PMID:22398780
- ALDH1A1: EXP from CTD PMID:26783756
- MIR30D (microRNA 30d): EXP from CTD PMID:22048643
- CD34: EXP from CTD PMID:22011395
- MIR200B: EXP from CTD PMID:21292642
- ESR1: EXP from CTD PMID:24014025
- SLC2A1: EXP from CTD PMID:11953883
- MMP14: EXP from CTD PMID:23804419
- GIT1: EXP from CTD PMID:28100775
- IGF2BP1: EXP from CTD PMID:34974052
- AKR1C2: EXP from CTD PMID:19696165
- TP53: EXP from CTD PMID:15550242; ISO from CTD PMID:22009531
- SP1: EXP from CTD PMID:22009531
- SATB2: EXP from CTD PMID:26780400
- KRT15: EXP from CTD PMID:22011395
- WNT5A: EXP from CTD PMID:19061910
- KCND2: EXP from CTD PMID:34418280
- IRS1: EXP from CTD PMID:23748240
- MYCN: EXP from CTD PMID:22286764
- ZEB1 (zinc finger E-box binding homeobox 1): EXP from CTD PMID:21954225
- MIR191: EXP from CTD PMID:22048643
- TFRC: EXP from CTD PMID:21785164
- EPAS1: EXP from CTD PMID:23333640
- MIR1469: EXP from CTD PMID:22048643
- SLC40A1: EXP from CTD PMID:21785164
- BCL2: EXP from CTD PMID:22666341
- MYD88: EXP from CTD PMID:24362818
- JUN: EXP from CTD PMID:21726611
- EZH2: EXP from CTD PMID:29391238
- NOS2: EXP from CTD PMID:14700523
- MIR34B: EXP from CTD PMID:21339737
- KCNH2: EXP from CTD PMID:24830940
- PHGDH: EXP from CTD PMID:21804546
- CTBP2: EXP from CTD PMID:28414304
- MIR143 (microRNA 143): EXP from CTD PMID:26721309
- CLDN1: EXP from CTD PMID:24014025
- MIR155: EXP from CTD PMID:28688901
- JAK2: EXP from CTD PMID:35568132
- LOXL2: EXP from CTD PMID:24014025
- NT5E: EXP from CTD PMID:34773529
- MDM2: EXP from CTD PMID:15550242; IAGP from OMIM
- CHRNA9: EXP from CTD PMID:30259641
- PXN: EXP from CTD PMID:28100775
- H19: EXP from CTD PMID:32739445
- MIR877: EXP from CTD PMID:22048643
- NFKB1: EXP from CTD PMID:20516118
- HIF1A: EXP from CTD PMID:29501572
- SNAI1: EXP from CTD PMID:24014025
- ZEB2: EXP from CTD PMID:21954225
- NANOG (Nanog homeobox): EXP from CTD PMID:29626521
- AKR1C1: EXP from CTD PMID:19696165
- MIR29A (microRNA 29a): EXP from CTD PMID:22048643
- MIR1275 (microRNA 1275): EXP from CTD PMID:22048643
- ATF3: EXP from CTD PMID:34364923
- TSC22D1: EXP from CTD PMID:15089088
- PARG: EXP from CTD PMID:25628927
- PIM1: EXP from CTD PMID:23565217
- EHMT2: EXP from CTD PMID:29391238
- LIN28A: EXP from CTD PMID:19483683
- IGBP1: EXP from CTD PMID:21339737
- ALK: EXP from CTD PMID:22286764
- CYP2A13: EXP from CTD PMID:26084420
- SLC16A1: EXP from CTD PMID:11953883
- ERRFI1: EXP from CTD PMID:28688920
- MIR15B: EXP from CTD PMID:22048643
- MIR185 (microRNA 185): EXP from CTD PMID:22048643
- KRT19: EXP from CTD PMID:22011395
- STAT3 (signal transducer and activator of transcription 3): EXP from CTD PMID:25970160
- MIR190A: EXP from CTD PMID:21750348
- EGF: EXP from CTD PMID:12687016
- HMGN1: EXP from CTD PMID:24747640
- EBF1: EXP from CTD PMID:24362818
- RAC1: EXP from CTD PMID:22011395
- MIR146A: EXP from CTD PMID:22048643
- FAM66C: EXP from CTD PMID:34418280
- CDH1: EXP from CTD PMID:24014025
- SOD2: EXP from CTD PMID:20516118
- MIR320A: EXP from CTD PMID:22048643
- HRAS: EXP from CTD PMID:12115494
- MALAT1: EXP from CTD PMID:26735578
- MIR654: EXP from CTD PMID:28030816
- OCLN: EXP from CTD PMID:24014025
- CTNND2: EXP from CTD PMID:23917401
- MIR1246: EXP from CTD PMID:22048643
- PHLPP1: EXP from CTD PMID:21750348
- MIR34C: EXP from CTD PMID:24362009
- TP63: EXP from CTD PMID:22011395
- MMP9: EXP from CTD PMID:14700523
- MITF: EXP from CTD PMID:25401301
- NCF1 (neutrophil cytosolic factor 1): EXP from CTD PMID:21742780
- MIRLET7C: EXP from CTD PMID:24704393
- POR: EXP from CTD PMID:15089088
- MUC1: EXP from CTD PMID:22457794
- DUXAP10: EXP from CTD PMID:34373904
- VIM: EXP from CTD PMID:24014025
- APC: EXP from CTD PMID:19092804
- GSK3B: EXP from CTD PMID:29626521
- RELA (RELA proto-oncogene, NF-kB subunit): EXP from CTD PMID:23069812
- EIF3I: EXP from CTD PMID:11830523
- E4F1: EXP from CTD PMID:30506647
- CAT: EXP from CTD PMID:20516118
- PROM1: EXP from CTD PMID:29626521
- SOD1 (superoxide dismutase 1): EXP from CTD PMID:21742780
- TGFB1 (transforming growth factor beta 1): EXP from CTD PMID:20172950
- PDCD4: EXP from CTD PMID:27323401
- CCND1: EXP from CTD PMID:21726611
- CXCL8: EXP from CTD PMID:22015448
- LGALS3: EXP from CTD PMID:16322222
- PGBD5: EXP from CTD PMID:28504702
- ENO2: EXP from CTD PMID:22613180
- MIR205: EXP from CTD PMID:22048643
- KRT14: EXP from CTD PMID:22011395
- PARP1: EXP from CTD PMID:33771647
- MYC: EXP from CTD PMID:12115494
- FOS: EXP from CTD PMID:8777434
- MIR1915: EXP from CTD PMID:22048643
- NFE2L2: EXP from CTD PMID:35124418
- SUV39H1: EXP from CTD PMID:29391238
- NSD2: EXP from CTD PMID:24076604
- FN1: EXP from CTD PMID:24014025
- IGF1R: EXP from CTD PMID:23748240
- CTNNB1 (catenin beta 1): EXP from CTD PMID:29626521
- TNFAIP3: EXP from CTD PMID:24362818
- MIR21: EXP from CTD PMID:26101800
- MEG3: EXP from CTD PMID:34520792
- MIR221: EXP from CTD PMID:22048643
- PTK2: EXP from CTD PMID:23804419

Further genes annotated to more specific terms (5):
- AICDA (activation induced cytidine deaminase)
- BCR (BCR activator of RhoGEF and GTPase)
- HMOX1 (heme oxygenase 1)
- MIR150 (microRNA 150)
- TCN2 (transcobalamin 2)
